Organism: Drosophila melanogaster
Source: Alliance of Genome Resources disease annotations
Evidence codes: IEA electronic annotation

Associated genes (1):
- Sumo (Small ubiquitin like modifier): implicated via orthology, IEA based on SUMO4 (Hsa)

Disease: type 1 diabetes mellitus 5
A type 1 diabetes mellitus that has material basis in mutation of the SUMO4 gene on chromosome 6q25.1.
Identifier: DOID:0110744
Synonyms: IDDM5; insulin-dependent diabetes mellitus 5; T1D5
Parent terms: is a type 1 diabetes mellitus
